Set: wnt signaling pathway, planar cell polarity pathway
Species: Homo sapiens
Database: Harmonizome dataset GO Biological Process Annotations
Description: The series of molecular signals initiated by binding of a Wnt protein to a receptor on the surface of the target cell where activated receptors signal via downstream effectors including C-Jun N-terminal kinase (JNK) to modulate cytoskeletal elements and control cell polarity. (Gene Ontology, GO_0060071)
Link: http://amigo.geneontology.org/amigo/term/GO:0060071
Set type: biological process
Association: gene-biological process associations from curated gene annotations
Measurement: association by literature curation

Genes (21):
- ROR2 (ROR family WNT receptor 2)
- CTHRC1 (collagen triple helix repeat containing 1)
- ZNRF3 (zinc and ring finger 3)
- SFRP2 (secreted frizzled related protein 2)
- DVL1 (dishevelled segment polarity protein 1)
- FZD1 (frizzled class receptor 1)
- CELSR1 (cadherin EGF LAG seven-pass G-type receptor 1)
- RAC1 (Rac family small GTPase 1)
- GRHL3 (grainyhead like transcription factor 3)
- WNT5A (Wnt family member 5A)
- MAGI2 (membrane associated guanylate kinase, WW and PDZ domain containing 2)
- VANGL2 (VANGL planar cell polarity protein 2)
- SFRP5 (secreted frizzled related protein 5)
- MED12 (mediator complex subunit 12)
- FZD2 (frizzled class receptor 2)
- FZD6 (frizzled class receptor 6)
- PTK7 (protein tyrosine kinase 7 (inactive))
- WNT9B (Wnt family member 9B)
- SFRP1 (secreted frizzled related protein 1)
- DVL2 (dishevelled segment polarity protein 2)
- DVL3 (dishevelled segment polarity protein 3)
